Organism: Homo sapiens
Source: miEAA, NPInter precursor

microRNAs (1):
- hsa-mir-6766

microRNA set: C7orf49
